# CAMKV

Organism: Homo sapiens
Source: Enrichr library BioPlex 2017
Set type: proteins that physically interact with the named protein or belong to its complex
Resource: http://bioplex.hms.harvard.edu/

Genes (53):
- ACIN1 (apoptotic chromatin condensation inducer 1)
- AFF1 (ALF transcription elongation factor 1)
- AFF4 (ALF transcription elongation factor 4)
- AGRN (agrin)
- AHCYL1 (adenosylhomocysteinase like 1)
- AHCYL2 (adenosylhomocysteinase like 2)
- AP3B1 (adaptor related protein complex 3 subunit beta 1)
- AP3M1 (adaptor related protein complex 3 subunit mu 1)
- AP3M2 (adaptor related protein complex 3 subunit mu 2)
- ARIH1 (ariadne RBR E3 ubiquitin protein ligase 1)
- BRD2 (bromodomain containing 2)
- BRD3 (bromodomain containing 3)
- BRD4 (bromodomain containing 4)
- CD44 (CD44 molecule (IN blood group))
- CHD9 (chromodomain helicase DNA binding protein 9)
- CWC22 (CWC22 spliceosome associated protein)
- DGUOK (deoxyguanosine kinase)
- DNAAF2 (dynein axonemal assembly factor 2)
- EAF1 (ELL associated factor 1)
- ELL (elongation factor for RNA polymerase II)
- EPB41L5 (erythrocyte membrane protein band 4.1 like 5)
- GPATCH8 (G-patch domain containing 8)
- GPC1 (glypican 1)
- GPC3 (glypican 3)
- GPC4 (glypican 4)
- GPC6 (glypican 6)
- HAX1 (HCLS1 associated protein X-1)
- JPH1 (junctophilin 1)
- MLLT1 (MLLT1 super elongation complex subunit)
- MLLT3 (MLLT3 super elongation complex subunit)
- NAF1 (nuclear assembly factor 1 ribonucleoprotein)
- NOLC1 (nucleolar and coiled-body phosphoprotein 1)
- NOS1AP (nitric oxide synthase 1 adaptor protein)
- NRXN3 (neurexin 3)
- NUFIP1 (nuclear FMR1 interacting protein 1)
- PIP4K2C (phosphatidylinositol-5-phosphate 4-kinase type 2 gamma)
- PKN2 (protein kinase N2)
- PNISR (PNN interacting serine and arginine rich protein)
- PNN (pinin, desmosome associated protein)
- PRICKLE3 (prickle planar cell polarity protein 3)
- RIT1 (Ras like without CAAX 1)
- RNPS1 (RNA binding protein with serine rich domain 1)
- SDC2 (syndecan 2)
- SPEN (spen family transcriptional repressor)
- SRRM2 (serine/arginine repetitive matrix 2)
- TCOF1 (treacle ribosome biogenesis factor 1)
- TGFBR3 (transforming growth factor beta receptor 3)
- THRAP3 (thyroid hormone receptor associated protein 3)
- TNRC18 (trinucleotide repeat containing 18)
- TTC7A (tetratricopeptide repeat domain 7A)
- UBTF (upstream binding transcription factor)
- ZC3H14 (zinc finger CCCH-type containing 14)
- ZC3H18 (zinc finger CCCH-type containing 18)
